Organism: Sus scrofa
Source: Gene Ontology annotations
Aspect: molecular function
Evidence codes: IBA biological aspect of ancestor; IEA electronic annotation

Genes annotated directly (1):
- GART (phosphoribosylglycinamide formyltransferase, phosphoribosylglycinamide synthetase, phosphoribosylaminoimidazole synthetase): enables, IEA; IBA

GO term: phosphoribosylamine-glycine ligase activity
Catalysis of the reaction: 5-phospho-D-ribosylamine + ATP + glycine = N(1)-(5-phospho-D-ribosyl)glycinamide + ADP + 2 H+ + phosphate.
Identifier: GO:0004637
Parent terms: is a ligase activity, forming carbon-nitrogen bonds
